Gene list: GOCC_CKM_COMPLEX
Species: Mus musculus
Database: MSigDB 2026.2.Mm, GO cellular component
Description: CKM complex
Exact source: GO:1990508

Members (5):
Ccnc, Cdk19, Cdk8, Med12, Med13
